Set: BL6591 (NUMBL)
Species: Homo sapiens
Database: Harmonizome dataset NURSA Protein Complexes
Set type: protein complex
Association: protein-protein complex associations by identification of protein in complex recovered using IP-MS
Measurement: protein complex by immuno-precipitation followed by mass spectrometry

Genes (139):
- MTREX (Mtr4 exosome RNA helicase)
- WIZ (WIZ zinc finger)
- HNRNPK (heterogeneous nuclear ribonucleoprotein K)
- RIF1 (replication timing regulatory factor 1)
- AHNAK (AHNAK nucleoprotein)
- PUF60 (poly(U) binding splicing factor 60)
- TUBB3 (tubulin beta 3 class III)
- DDX5 (DEAD-box helicase 5)
- TAF6 (TATA-box binding protein associated factor 6)
- RFC2 (replication factor C subunit 2)
- DDX17 (DEAD-box helicase 17)
- CCT3 (chaperonin containing TCP1 subunit 3)
- ACTA1 (actin alpha 1, skeletal muscle)
- U2AF1 (U2 small nuclear RNA auxiliary factor 1)
- PCBP1 (poly(rC) binding protein 1)
- TUBA1C (tubulin alpha 1c)
- RBMXL2 (RBMX like 2)
- PBRM1 (polybromo 1)
- YWHAZ (tyrosine 3-monooxygenase/tryptophan 5-monooxygenase activation protein zeta)
- ANLN (anillin, actin binding protein)
- TUBB2A (tubulin beta 2A class IIa)
- RPL13 (ribosomal protein L13)
- PCF11 (PCF11 cleavage and polyadenylation factor subunit)
- NUDT21 (nudix hydrolase 21)
- ACTG2 (actin gamma 2, smooth muscle)
- PRDX1 (peroxiredoxin 1)
- MDC1 (mediator of DNA damage checkpoint 1)
- CNOT7 (CCR4-NOT transcription complex subunit 7)
- DDIT4 (DNA damage inducible transcript 4)
- DIDO1 (death inducer-obliterator 1)
- GAPDH (glyceraldehyde-3-phosphate dehydrogenase)
- ANXA2 (annexin A2)
- HSPA2 (heat shock protein family A (Hsp70) member 2)
- RSBN1L (round spermatid basic protein 1 like)
- GTF3C2 (general transcription factor IIIC subunit 2)
- FIP1L1 (factor interacting with PAPOLA and CPSF1)
- PRPF8 (pre-mRNA processing factor 8)
- GATAD2A (GATA zinc finger domain containing 2A)
- EHMT1 (euchromatic histone lysine methyltransferase 1)
- PCNP (PEST proteolytic signal containing nuclear protein)
- TUBB (tubulin beta class I)
- NOL9 (nucleolar protein 9)
- RPS8 (ribosomal protein S8)
- DHX9 (DExH-box helicase 9)
- EHMT2 (euchromatic histone lysine methyltransferase 2)
- RBM10 (RNA binding motif protein 10)
- EXOSC10 (exosome component 10)
- TCOF1 (treacle ribosome biogenesis factor 1)
- ACTC1 (actin alpha cardiac muscle 1)
- PRRC2C (proline rich coiled-coil 2C)
- BAZ1B (bromodomain adjacent to zinc finger domain 1B)
- TRIP13 (thyroid hormone receptor interactor 13)
- PLOD1 (procollagen-lysine,2-oxoglutarate 5-dioxygenase 1)
- IPO5 (importin 5)
- WDHD1 (WD repeat and HMG-box DNA binding protein 1)
- LAS1L (LAS1 like ribosome biogenesis factor)
- CLASP1 (cytoplasmic linker associated protein 1)
- TUBA4A (tubulin alpha 4a)
- THTPA (thiamine triphosphatase)
- CCAR2 (cell cycle and apoptosis regulator 2)
- HCFC1 (host cell factor C1)
- RPS27A (ribosomal protein S27a)
- DSP (desmoplakin)
- DUT (deoxyuridine triphosphatase)
- DDX3X (DEAD-box helicase 3 X-linked)
- RCOR1 (REST corepressor 1)
- TUBB7P (tubulin beta 7 pseudogene)
- DCD (dermcidin)
- DDB1 (damage specific DNA binding protein 1)
- TJP2 (tight junction protein 2)
- RACGAP1 (Rac GTPase activating protein 1)
- SENP3 (SUMO specific peptidase 3)
- KPNA1 (karyopherin subunit alpha 1)
- HNRNPUL1 (heterogeneous nuclear ribonucleoprotein U like 1)
- SYMPK (symplekin scaffold protein)
- TUBA3E (tubulin alpha 3e)
- EEF1A2 (eukaryotic translation elongation factor 1 alpha 2)
- HSPA1B (heat shock protein family A (Hsp70) member 1B)
- PPIA (peptidylprolyl isomerase A)
- YWHAE (tyrosine 3-monooxygenase/tryptophan 5-monooxygenase activation protein epsilon)
- YWHAG (tyrosine 3-monooxygenase/tryptophan 5-monooxygenase activation protein gamma)
- PELP1 (proline, glutamate and leucine rich protein 1)
- TUBB6 (tubulin beta 6 class V)
- HSPB1 (heat shock protein family B (small) member 1)
- ACTG1 (actin gamma 1)
- GRIPAP1 (GRIP1 associated protein 1)
- CCT4 (chaperonin containing TCP1 subunit 4)
- GTF2I (general transcription factor IIi)
- CSTA (cystatin A)
- HNRNPM (heterogeneous nuclear ribonucleoprotein M)
- TUBA1B (tubulin alpha 1b)
- NUMB (NUMB endocytic adaptor protein)
- TOP2B (DNA topoisomerase II beta)
- TFIP11 (tuftelin interacting protein 11)
- ELOB (elongin B)
- AHNAK2 (AHNAK nucleoprotein 2)
- EFTUD2 (elongation factor Tu GTP binding domain containing 2)
- CPSF6 (cleavage and polyadenylation specific factor 6)
- PCBP2 (poly(rC) binding protein 2)
- EEF1A1 (eukaryotic translation elongation factor 1 alpha 1)
- HSPA8 (heat shock protein family A (Hsp70) member 8)
- TEX10 (testis expressed 10)
- FNIP1 (folliculin interacting protein 1)
- CDKN2AIP (CDKN2A interacting protein)
- NUMA1 (nuclear mitotic apparatus protein 1)
- HSPA1L (heat shock protein family A (Hsp70) member 1 like)
- YWHAB (tyrosine 3-monooxygenase/tryptophan 5-monooxygenase activation protein beta)
- TOP2A (DNA topoisomerase II alpha)
- NUMBL (NUMB like endocytic adaptor protein)
- KIF23 (kinesin family member 23)
- SF3B3 (splicing factor 3b subunit 3)
- TUBB4B (tubulin beta 4B class IVb)
- CIT (citron rho-interacting serine/threonine kinase)
- SMARCC2 (SWI/SNF related BAF chromatin remodeling complex subunit C2)
- PPP1CB (protein phosphatase 1 catalytic subunit beta)
- ZBTB21 (zinc finger and BTB domain containing 21)
- ZBTB4 (zinc finger and BTB domain containing 4)
- HDAC1 (histone deacetylase 1)
- KHSRP (KH-type splicing regulatory protein)
- EVI5L (ecotropic viral integration site 5 like)
- HELLS (helicase, lymphoid specific)
- HSP90AB1 (heat shock protein 90 alpha family class B member 1)
- PTBP1 (polypyrimidine tract binding protein 1)
- HSPA6 (heat shock protein family A (Hsp70) member 6)
- SNW1 (SNW domain containing 1)
- ZNF644 (zinc finger protein 644)
- XRN2 (5'-3' exoribonuclease 2)
- NUP153 (nucleoporin 153)
- PUM1 (pumilio RNA binding family member 1)
- PARP1 (poly(ADP-ribose) polymerase 1)
- MATR3 (matrin 3)
- HNRNPU (heterogeneous nuclear ribonucleoprotein U)
- HSPA5 (heat shock protein family A (Hsp70) member 5)
- ELAVL1 (ELAV like RNA binding protein 1)
- RAVER1 (ribonucleoprotein, PTB binding 1)
- U2AF2 (U2 small nuclear RNA auxiliary factor 2)
- SEC16A (SEC16 homolog A, endoplasmic reticulum export factor)
- TRAF1 (TNF receptor associated factor 1)
- ARID2 (AT-rich interaction domain 2)
